# somite 11

Organism: Danio rerio
Source: Alliance of Genome Resources curated wild-type expression
Aspect: zebrafish anatomy

Undifferentiated mesodermal component of early trunk segment 11 or metamere, derived from paraxial mesoderm; forms the myotome, sclerotome and perhaps dermatome.

Genes expressed here (6):
- mespba (mesoderm posterior ba): (Segmentation:10-13 somites, RNA in situ) PMID:27385009
- ripply2 (ripply transcriptional repressor 2): (Segmentation:10-13 somites, RNA in situ) PMID:27385009
- myhz1.2 (myosin, heavy polypeptide 1.2, skeletal muscle): (Hatching:Pec-fin, RNA in situ) PMID:24523292; (Larval:Protruding-mouth, RNA in situ) PMID:24523292
- myhz1.1 (myosin, heavy polypeptide 1.1, skeletal muscle): (Hatching:Pec-fin, RNA in situ) PMID:24523292; (Larval:Protruding-mouth, RNA in situ) PMID:24523292
- sox11b (SRY-box transcription factor 11b): (Segmentation:14-19 somites, RNA in situ) PMID:10741422
- myhz1.3 (myosin, heavy polypeptide 1.3, skeletal muscle): (Hatching:Pec-fin, RNA in situ) PMID:24523292; (Larval:Protruding-mouth, RNA in situ) PMID:24523292

Identifier: ZFA:0000725
Parent terms: is a somite
